Organism: Homo sapiens
Source: miEAA, GO Annotations indirect mature

microRNAs (87):
- hsa-miR-3689c
- hsa-miR-149-3p
- hsa-miR-6134
- hsa-miR-26b-5p
- hsa-miR-665
- hsa-miR-7162-3p
- hsa-miR-6745
- hsa-miR-3689d
- hsa-miR-6756-5p
- hsa-miR-6880-5p
- hsa-miR-6748-5p
- hsa-miR-650
- hsa-miR-4443
- hsa-miR-6888-5p
- hsa-let-7a-5p
- hsa-let-7d-5p
- hsa-miR-1247-3p
- hsa-miR-6801-5p
- hsa-miR-218-5p
- hsa-miR-7977
- hsa-miR-98-5p
- hsa-miR-6788-5p
- hsa-miR-4728-5p
- hsa-miR-6766-5p
- hsa-miR-3180-5p
- hsa-miR-4500
- hsa-miR-145-5p
- hsa-miR-7847-3p
- hsa-miR-7160-5p
- hsa-let-7i-5p
- hsa-miR-302f
- hsa-let-7f-5p
- hsa-miR-1293
- hsa-miR-450a-1-3p
- hsa-miR-1273h-5p
- hsa-miR-30c-1-3p
- hsa-miR-4284
- hsa-miR-1226-3p
- hsa-let-7c-5p
- hsa-miR-6785-5p
- hsa-miR-3689a-3p
- hsa-miR-887-5p
- hsa-miR-363-5p
- hsa-miR-3689b-3p
- hsa-miR-4668-5p
- hsa-miR-3122
- hsa-miR-3692-5p
- hsa-miR-5008-5p
- hsa-miR-6769a-5p
- hsa-miR-6851-5p
- hsa-miR-4768-3p
- hsa-miR-103a-2-5p
- hsa-miR-6515-5p
- hsa-miR-7106-5p
- hsa-miR-4712-5p
- hsa-miR-6883-5p
- hsa-miR-770-5p
- hsa-miR-3612
- hsa-let-7e-5p
- hsa-miR-4478
- hsa-miR-3929
- hsa-let-7g-5p
- hsa-miR-4726-3p
- hsa-miR-6513-5p
- hsa-miR-202-3p
- hsa-miR-587
- hsa-miR-197-3p
- hsa-miR-30c-2-3p
- hsa-miR-4458
- hsa-miR-423-5p
- hsa-miR-3188
- hsa-miR-6769b-5p
- hsa-let-7b-5p
- hsa-miR-4746-3p
- hsa-miR-4433a-3p
- hsa-miR-24-3p
- hsa-miR-5195-3p
- hsa-miR-383-3p
- hsa-miR-3913-5p
- hsa-miR-4483
- hsa-miR-6815-3p
- hsa-miR-6799-5p
- hsa-miR-6780a-5p
- hsa-miR-6131
- hsa-miR-6779-5p
- hsa-miR-219b-3p
- hsa-miR-30b-3p

microRNA set: protein processing involved in protein targeting to mitochondrion (GO:0006627)
